MED13 (mediator complex subunit 13)
Homo sapiens, TransmiR v3, ChIP-seq

Level 1: binding at a predicted promoter (11):
hsa-mir-1302-10, hsa-mir-5187, hsa-mir-12136, hsa-mir-6859-2, hsa-mir-4793, hsa-mir-4726, hsa-mir-606, hsa-mir-1302-3, hsa-mir-5093, hsa-mir-7-3, hsa-mir-4734

Level 2: binding at a promoter supported by high-throughput data (7):
hsa-mir-1253, hsa-mir-3128, hsa-mir-3189, hsa-mir-4485, hsa-mir-5001, hsa-mir-612, hsa-mir-6859-3
